hsa-miR-92a
Homo sapiens, Harmonizome dataset TargetScan Predicted Nonconserved microRNA Targets

Link: http://www.targetscan.org/cgi-bin/targetscan/vert_70/targetscan.cgi?mirg=hsa-miR-92a
Set type: microRNA
Association: target gene-microRNA associations predicted using nonconserved miRNA seed sequences
Measurement: association by computational motif search

Genes (184):
UCHL5, SLC52A1, ACTC1, ADGRF2P, SLC38A11, ZNF230, ASPH, FAAH2, ZNF721, FAM24A, MTFMT, TMSB4Y, COX20, MAGEC2, PBLD, GPBP1L1, SLC25A16, NAT8B, ZFAND1, CABS1, MFF, TMEM267, HES2, TRIP13, SCD5,
PPM1D, TCFL5, IBSP, SLC25A45, CHM, IRF1, MMP10, SLC6A17, MKRN2, ANP32E, KLK12, PGBD2, IL33R, PRR27, SMIM5, SGPP1, GLUL, PDE1A, CCDC89, CHKA, GAA, SLC5A12, LOC100130705, PTGFR, AADACL3,
SLC39A8, RNF187, PSMD5, MMAA, CDKL4, S1PR3, MSR1, ME1, ZNF595, PRSS12, LRRC1, TRIM6, HBS1L, RAPGEF3, PGAM4, PAXIP1, ACADL, SLC10A7, SLC11A2, BPHL, BTLA, OSGIN2, AIDA, GHSR, DEUP1,
CDH10, CCDC186, CXCL5, LRRC8D, DLGAP2, TNFRSF13B, KLRF1, CCR9, IL36B, ANO3, TRIP11, TMEM74, LRRC38, PAPSS2, P2RY13, SYNPO2, VASH2, EMB, CRHBP, SNX18, KIAA0825, FHL2, ESCO1, RNF2, YWHAZ,
MPZL2, CHD2, LRP1B, DPY30, YIPF4, STEAP2, IFIT2, TSTD2, CTCFL, TM2D2, ZBED8, CES5A, MRPL17, TRIM36, ZNF492, GHR, CNDP1, GOLGA8B, ZNF264, SVIP, AXDND1, PRAMEF1, HDAC9, TRHDE, SYPL1,
C7orf25, GOLGA8A, ZNF17, RPL22L1, MAST3, RPE65, XG, SMIM43, RASAL2, KATNIP, PTPN22, VPS36, SMU1, NOM1, ASB5, NRAS, OR51E1, RSRC1, MRS2, MAML3, PCSK6, CETN1, GPD2, DMRTC1B, TESK1,
ZNF805, ZNF530, MED19, ODAPH, ARFGEF1, DMRTC1, NEK7, TMPRSS11B, SLC5A7, MOAP1, ZNF804A, TENM1, TRIM33, TENT5A, SLC39A12, VDAC2, EDRF1, COL19A1, NPTX1, TET2, TMOD2, AMACR, DIDO1, ARHGAP24, ZNF813,
RAD51B, EID2B, CNKSR2, TMEM154, SLITRK5, DMRT1, HNMT, SNTB1, DYNLT5
